# Pneumonia, Ventilator-Associated

Organism: Homo sapiens
Source: Rat Genome Database disease ontology annotations
Evidence codes: IEP expression pattern

Serious INFLAMMATION of the LUNG in patients who required the use of PULMONARY VENTILATOR. It is usually caused by cross bacterial infections in hospitals (NOSOCOMIAL INFECTIONS).

Genes annotated directly (1):
- GC (GC vitamin D binding protein): IEP PMID:21136918

Identifier: DOID:9004257
Parent terms: is a pneumonia; is a Ventilator-Induced Lung Injury; is a Cross Infection
